Organism: Homo sapiens
Source: Harmonizome dataset TISSUES Experimental Tissue Protein Expression Evidence Scores
Set type: tissue
Association: protein-tissue associations by integrating evidence from experimental studies
Measurement: association by data aggregation

Genes (1179):
MAP1A, MAP1B, DDI1, DST, NRIP1, NUMA1, CYRIB, GPI, BSN, HAUS8, NHERF4, USF2, NCF1, AHNAK, PPP1R16B, AHNAK2, MYH9, MYO5C, FASN, CLTCL1, SYTL2, NEFM, INA, CLTC, DMXL2,
SLC17A7, GBX2, SRCIN1, GDI1, MOBP, EEF1A1, EEF1A2, H1-4, TPI1, TSPYL1, TF, IFNB1, MAP6, ENO2, CLDND1, COX6A1, MBP, EEA1, HSPG2, RPL4, SCD, HSPA1A, PTGIR, FTH1, FLNA,
TUBB, PSAP, MYF5, MYF6, MYOD1, ATP5F1B, ATP5F1D, FUS, OMG, PRNP, PTGDS, ACTB, UBB, UBC, ARL6IP1, UBR4, DLG4, PYGB, APLP1, NEFL, NRGN, GPRC5B, TOMM20, CNTN2, ABCA2,
SPTB, ATP1A3, DPYSL2, SLC35B2, MX2, MX1, PLP1, PCDH9, RPL32, SDF4, ATP1B2, LRPPRC, RAB3A, GFAP, MT-ATP8, CLU, HTT, NPM1, PTMAP7, RPL41, SEPTIN3, PTMS, CRYAB, NDRG2, NUCLEOLIN,
SLC22A17, USH1C, EEF2, SYNJ1, SYNJ2, MRFAP1, MEG3, ARF3, CKB, HSP90AB1, STXBP1, STXBP2, RPL10, MYOG, GABARAPL3, S100B, PCSK1N, MYO18A, TUBA4A, CST3, HSPA8, FOXC1, TMSB4XP4, KIF5A, RPL21,
SLC1A2, PEA15, ALDOC, ABAT, KRTAP2-2, NR1D1, CALM2, CALM1, PTPN11, CAMKK2, PECR, ATP5F1C, RAB3GAP2, PSMB4, PSMB2, VPS13A, VPS13C, BEX4, BEX2, BEX1, SNAP91, RALBP1, PPP3CA, RPL12, MTCH1,
SYT1, SYT4, SYT5, SYP, DRC7, ODAD4, ENO1, GHITM, VGF, MAP1S, RPL18A, EPB41L1, EPB41L3, BOK, PPT1, OPALIN, SHANK1, GABBR1, NLGN2, XRCC5, XRCC6, FTL, ACACA, ACACB, BACC1,
CYFIP2, SPRYD3, KLHDC3, CPLX2, HLA-B, ACTN2, BEX3, ACTN4, ADGRL1, FAIM2, COX5A, TRMT112, PDXK, RTN1, NPTXR, HPCA, NKX6-2, TUBA1C, TUBA1B, TUBA1A, EEIG1, CALR, CYP2D6, PFN2, TRIM2,
DCXR, CYTH2, THRA, FLRT2, TLE5, HSPA4L, MOG, RGS4, TMEM242, DDA1, MARCHF10, CKMT1B, SMARCC2, SLC38A2, STIP1, VSNL1, SCN1B, UBA52, HNRNPA0, HNRNPA1, HSPD1, CTSB, CTSD, UBA6, PDP1,
UBA1, PHF23, GLUL, SCD5, NRCAM, USP11, RHBDD2, KLC2, TSPYL4, VWF, NUDC, CNBP, AGAP4, BASP1, YWHAQ, YWHAH, YWHAB, YWHAG, YWHAE, LRRC4, PLD3, RPSA2, PPIA, NAA50, DCTN3,
DCTN1, HNRNPL, ABCB1, GOLGB1, SNRNP200, MAP2, MAP7, MAP4, CAMLG, SERPINI1, MAPT, AARS1, SIRPA, TRAPPC1, UBTF, KLK6, COPS5, SST, DYNLL1, DYNLL2, EGR1, DNASE1L1, WBP2, WBP1, PLLP,
SNCG, SNCB, DNPEP, NSA2, DDX24, BAP1, RPL37A, AP2B1, OCIAD1, SH3GLB2, CHI3L1, FOS, SOD1, MAPK9, NEDD8, SHISA4, RAB5C, RAB5B, COX6C, TMEM130, RABAC1, RPS26, RPS27, RPS24, RPS25,
RPS23, RPS20, RPS21, RPS28, RPS29, TMBIM6, KIF3C, TMSB4X, APBB1, WDR7, SNX32, NREP, PEBP1, CBX6, SNURF, PGK1, PRAF2, PCMT1, SLAIN1, OS9, ARPP19, HNRNPK, HNRNPM, HNRNPC, HIPK2,
GARS1, SERINC1, SERINC3, CAMTA2, OTUB1, CNTNAP1, OAZ1, RPL8, RPL9, RPL6, RPL5, RPL3, ACO2, ITM2C, UGT8, BRWD1, CAMK2A, TAGLN3, ITM2B, VPS52, RTBDN, EPRS1, EDF1, FIS1, PCP4,
QDPR, LAPTM4A, AQP4, RACK1, BSCL2, TNR, UBL5, SV2A, SV2B, ARNT2, TESPA1, PRKCSH, MT2A, PSMD4, DKK3, HDAC2, CTNNA2, CERS2, SYN1, UBE2L3, ZC3H13, ZC3H18, GRIN1, DHX9, GRINA,
B2M, LRPAP1, PNN, RFPL1, APP, PMS2P5, TXNIP, SBDS, AP2A1, BRD2, AKIRIN1, SRRM2, DYNC1LI2, PKD1, PRKACG, PRKACB, OGDH, PEG10, H3-3B, H3-3A, BIN1, KASH5, ATP6V0A1, ATP5F1A, CITED2,
LLGL1, LMNA, MARCKS, NACAD, SPTBN1, APOD, APOE, PREPL, PTPRZ1, LGALS3BP, CCSAP, CHN1, LMNB2, MRPS22, PMP2, TTYH1, TTYH2, TTYH3, ERMN, ATP5ME, ATP5PD, ME2, CPE, KRT10, MIA3,
CMTM2, CMTM5, ALDH1L1, GNG3, SMARCE1, ARHGAP45, B4GALT5, HSPB1, HDLBP, ARFGEF2, ARFGEF3, KARS1, ATP5IF1, TMEM54, SNN, CFAP95, DMTN, MCF2, PRPF8, PIP4K2B, TMSB10, BABAM1, AGRN, NAP1L2, NAP1L3,
NAP1L5, CANX, TYRO3, ANKRD36, AK1, TBCB, ENDOD1, SKP1, SUN2, USP22, NSG2, ERP29, ARHGEF9, ARHGEF2, DDX5, DDX1, SCN3B, HLA-E, AMER2, IPO5, PAQR8, PAQR6, CARNS1, SHTN1, AP1S2,
ATP5MF, SF1, CERCAM, NAE1, JUN, ZNF532, PURA, GSK3A, RNF220, FGF17, KCNJ10, DAZAP2, MRFAP1L1, PKM, H3-4, ATP6V0B, ATP6V0C, LAMP2, LAMP1, PARP1, EIF3C, BCAS1, CD81, BNIP3L, LIMK1,
PIK3R1, NCAM1, NCAM2, REEP2, ARL6IP5, MAPK8IP1, MAPK8IP2, MAPK8IP3, LONP1, PRKAR1A, PLEKHH1, TKT, DNAJB2, CELSR2, PTPN5, BTF3, CCNI, GABRG2, HMGB1, ENHO, KRABD3, KIF18B, EIF3A, DNAJB1, PADI2,
ATP6V1C1, INPP5K, RBM8A, CBR1, ANXA6, HEPACAM, NXF1, RPL35A, THY1, CAMK2N1, HYOU1, GATM, GNB1, SS18L2, UCHL1, FAM171B, FLNB, FLNC, LETM1, NPEPPS, RAB7A, HNRNPH1, HNRNPUL2, PAIP2, FOXG1,
SLC35E3, HOXD11, KIF1A, KIF1B, DEFB125, CACNG7, SLC25A23, TMEM87A, GPD2, NEFH, EIF4EBP2, PSAT1, PXK, CLASP2, CLASP1, IQSEC1, GPRASP1, GIT1, SPARC, DBNDD2, BMERB1, CIRBP, DBI, PRDX2, PRDX1,
CSNK2B, FXYD6, FXYD1, RCN2, RHOC, RHOB, RHOA, NCS1, NPR3, GRM3, NR2F1, NABP2, MAST3, RNASE1, RPL37, RPL31, DGKZ, GADD45GIP1, ENC1, FLOT1, ANK2, NDUFB9, NDUFB8, ANKRD40, KANSL1,
CDK5R1, TP53INP2, SH3GL2, UGGT1, P4HB, GABARAP, CIZ1, RPH3A, TNFSF4, TPPP, MYL6, STK31, PLAAT3, PEG3, MAP2K1, TCEAL2, TCEAL4, SYNGR1, LUZP6, ATP2A2, GAP43, FBXL16, RETREG2, ATP1A2, ATP1A1,
MLF2, RAC1, VCL, VCP, TUBG1, CLCN4, NPTX1, MTURN, RASSF2, CAP1, MPZ, CYRIA, ZFP36L2, IL6ST, HSP90B1, CAMSAP2, LIMD2, CDK16, B3GNT6, DAAM2, GNAS, GET3, PLEKHM2, UBE2O, ROGDI,
SLC44A2, ACTR2, NAPB, NAPA, LARP1, LARP6, EIF1, S100A1, PMS2P1, BRI3BP, IFI6, RPS3A, LGI3, GNPTG, ENSA, MAGED1, SGTB, PFDN5, PDE4DIP, HMGN2, CRIP2, PSME3IP1, MDM2, CD63, CIT,
MTA1, WSB2, SPP1, CA11, CD74, KIAA0930, ARPP21, PNRC2, GNAO1, GAPDH, SLC3A2, FSCN1, VARS1, EIF4G2, USP54, CACNB3, CACNB1, ZNF518B, RPL38, RPL39, RPL34, RPL35, RPL30, ATF4, B3GALT2,
BHLHE40, BSG, SARS1, TSC22D1, PPP1R8, IARS1, NDUFA3, NDUFA8, EIF5, MEA1, CSE1L, PSIP1, MTHFD1L, SCAF8, COA3, ALYREF, MOAP1, VAMP1, VAMP2, HSPH1, PLEKHB1, FBXO7, WASF1, WASF3, YWHAZ,
HECTD4, PLXNB1, SIRT2, SNAP25, CCT2, MIR9-1HG, ATN1, TOB1, ATP1B1, RPL27A, FABP7, PGAM1, GABRA1, GRIA2, DOCK3, SELENOW, EML6, OLFM1, RPL13A, BCL7B, APEX1, NSMF, NNT, HEXIM1, DENND5A,
TNC, CHGB, PNISR, AP3D1, CLPTM1, VEZF1, NUDT4, RPLP2, RPLP0, PHF24, ARHGAP35, TTN, PJA2, DDR1, CRMP1, UNC13A, NUP210L, HADHA, AADACL2, LMO3, GJB1, MARCHF6, PID1, MATR3, VSTM2A,
PDZD9, VXN, NRAS, PPP1R1B, NF1, MICALL1, SLIRP, DYNC1H1, PZP, DDN, LAMC3, LAMC1, MTSS2, MDH2, MDH1, PNMA1, SRP14, RUNDC3A, C17orf58, MAP7D1, GABBR2, SOX10, CAPNS1, QKI, SLC25A3,
RTN4, RTN3, RAMAC, ATXN7L3, MYRF, PCDHB6, NBEA, EHD3, GLUD2, GLUD1, PDIA3, MUC2, DNASE1L3, SPMIP2, PPP1R9B, NANOS1, PRICKLE1, ADO, JUNB, H2AC12, CELF5, CELF2, ERG28, CD14, DDB1,
MADD, CHAMP1, ACTG1, CUTA, HPCAL4, LDOC1, SCG5, SCG3, BYSL, LCE1D, CARD14, SLC6A1, FMNL1, MAPRE3, SEPTIN5, SEPTIN4, SEPTIN7, SEPTIN2, YARS1, SARAF, ST13, SPOCK2, CSRP1, ATP6V1F, ATP6V1A,
ALB, NFE2L1, SRMS, MLLT11, SOX9, SOX2, SOX4, INHBB, GOLGA7, ENPP2, TRAP1, RAD23A, LDHA, LDHB, CFL2, CFL1, CAMKV, COX4I1, ATP6V0E2, UQCRC1, GJA1, NDRG1, NDRG3, NDRG4, SRSF5,
SRSF6, SRI, NTRK2, SAP18, NHP2, AKAP1, PCLO, DNAJC6, SORT1, NRN1, RNF157, ATP6V1B2, GUK1, ARHGDIA, HBA2, NDUFS1, NDUFS3, NDUFS5, NDUFS7, ATP9A, CLTA, TMEM59L, AAK1, NCAN, SULT4A1,
IFITM2, COX7A1, MTHFD1, TRIO, FEZ1, ATP6AP1, ATP6AP2, ACOT7, RBBP4, TENT4A, PPP2R5B, COX7C, GNAI2, PCDHB14, RPS11, RPS16, RPS15, RPS14, RPS19, RPS18, RRAGA, PTPRS, PTPRN, EIF4A2, PCDHB13,
SLC25A12, COX6B1, RAB11A, RAB11B, IRF7, RDX, DHCR24, PARK7, VIM, AP2M1, AGL, AGT, MAL, ARF1, RAB11FIP3, CLIP3, PAK1, CUL2, TMSB4XP8, PTP4A2, PA2G4, POLR2E, POLR2A, POLR2K, POLR2J,
ZIC3, HLA-DRA, MIR1244-1, CDK4, CDK5, CDK9, PRKCB, PRKCG, PRKCZ, KCNAB2, RPL15, TOMM34, RPL11, RPL13, RPL18, RPL19, MORF4L2, NSF, F8A2, BRSK1, BTBD8, SYVN1, ANLN, TPTE, L1CAM,
PPP2R1A, MIF, ADAR, SF3A1, SNCA, SLC9A6, C12orf57, A2M, PRRT2, FAU, HNRNPA2B1, PCBP1, SEMA3B, TRIR, SPARCL1, MYO6, TUBB2A, TUBB2B, LENG8, ATP5PB, GABARAPL1, GABARAPL2, CDK5R2, CLSTN1, CLSTN3,
ATP2B2, PABPC1, IDS, SORL1, ID2, SERBP1, PHLDB1, ELOB, MON1A, C3, SEPTIN11, AP3B1, AP3B2, PPP1CA, SRP9, NUCB1, PTN, NGRN, CASKIN1, HIVEP2, PGRMC1, DDX17, HSBP1, PABPC1L2A, COPA,
H2AC21, WBP11, COX8A, PMP22, ZNF358, ARL8A, CNTN1, FAM107A, FIBP, RNF187, SYT11, ATP6V1G2, RTL8C, GPM6A, GPM6B, RPS27A, TAF10, LAMA1, LAMA2, LAMA5, DYNLRB1, ABR, ST6GALNAC6, LMTK1, MAP6D1,
NCDN, BHLHE41, LY6E, CYC1, SCAMP5, TSPAN3, TSPAN7, RASD1, HSP90AA1, NNAT, HSPA2, HSPA4, HSPA9, PPP2R2C, HNRNPDL, TTR, SLC48A1, ZNF609, RPS4X, SLC25A6, SLC25A4, KIF5B, KIF5C, IARS2, USP48,
TPRG1L, RPS7, RPS6, RPS5, RPS3, RPS2, VDAC1, RPS9, RPS8, RPSA, RPL29, RPL28, RPL27, RPL26, TRIM37, TPP2, ATCAY, HIP1R, GTF2I, SLC1A3, SF3B2, CNIH2, ADD1, STX1A, STX1B,
DPP7, GOT2, GOT1, STMN4, STMN1, STMN3, STMN2, BCAN, TECR, DUSP7, DUSP1, DUSP3, CNP, SEMA4A, SUMO3, PDS5B, HTRA1, SPCS2, LDB1, TPT1, CADM3, SATB1, PIP5K1C, APLP2, STUB1,
PRRC2C, PRRC2B, PRRC2A, CLDN11, C1GALT1, FKBP8, AK5, GPX4, SPTAN1, EIF4H, EIF4B, PI4KA, SND1, RPL10A, USP7, BLCAP, LINGO1, MYO5A, COA8, MT3, ALDOA, TMOD2, NFIX, CALM3, RPL17P9,
RSF1, AKR1B1, S100A10, H3-5, NDFIP1, TOMM7, ZFP36, LGALS1, ISCU, COXFA4, RPLP1, NME7, PGAM4, JUND, RPS15A, C1orf56, RETSAT, TMA7, RPL36A, RPS13, ZBTB18, ZIC1, PLEKHA7, REC114, BPHL,
NFKBIA, PPP2CB, DSTN, HSPA5

Gene list: telencephalon
An enlarged anterior or upper part of the brain; especially: the expanded anterior portion of the brain that in higher mammals overlies the rest of the brain, consists of cerebral hemispheres and connecting structures, and is considered to be the seat of conscious mental processes. (BRENDA Tissue and Enzyme Source Ontology, BTO_0000239)
